# lipoic acid metabolic pathway

Organism: Homo sapiens
Source: Rat Genome Database Pathway Ontology annotations
Evidence codes: IEA electronic annotation

The metabolic reactions involving lipoic acid, a compound derived from octanoic acid that contains two sulfur centers. Lipoic acid is a co-factor for the pyruvate dehydrogenase complex responsible for the irreversible decarboxylation of pyruvate to acetyl-CoA.

Genes annotated directly (3):
- LIPT1 (lipoyltransferase 1): IEA from KEGG
- LIPT2 (lipoyl(octanoyl) transferase 2): IEA from KEGG
- LIAS (lipoic acid synthetase): IEA from KEGG

Identifier: PW:0001063
Parent terms: is a metabolic pathway of cofactors, vitamins, nutrients
